Organism: Danio rerio
Source: Gene Ontology annotations
Aspect: biological process
Evidence codes: IBA biological aspect of ancestor

Genes annotated directly (1):
- gripap1 (GRIP1 associated protein 1): involved in, IBA

GO term: regulation of neurotransmitter receptor transport, endosome to postsynaptic membrane
Any process that modulates the frequency, rate or extent of the directed movement of neurotransmitter receptor from the postsynaptic endosome to the postsynaptic membrane in transport vesicles.
Identifier: GO:0099152
Parent terms: is a regulation of biological quality; is a regulation of protein localization to synapse; is a regulation of receptor localization to synapse; is a regulation of endosome to plasma membrane protein transport
Regulates: regulates neurotransmitter receptor transport, endosome to postsynaptic membrane
